Gene list: cytosolic small ribosomal subunit
Species: Homo sapiens
Database: Harmonizome dataset GO Cellular Component Annotations 2025
Description: The small subunit of a ribosome located in the cytosol. (Gene Ontology, GO_0022627)
Link: http://amigo.geneontology.org/amigo/term/GO:0022627
Set type: cellular component
Association: gene-cellular component associations from curated gene annotations
Measurement: association by literature curation

Genes (41):
RPS12, RPSA2, RPS8, RPS26, RPS29, RPS9, RPS27A, RPSA, RACK1, LARP4, RPS25, RPS5, RPS2, RPS27L, RPS6, RPS17, RPS23, RPS19, RPS24, RPS3A, RPS27, RPS7, RPS15A, RPS20, FAU,
RPS13, DHX29, RPS18, RPS10, RPS16, RPS28, RPS4X, RPS3, EIF2A, RPS14, DDX3X, RPS21, RPS15, RPS4Y1, RPS11, RPS4Y2
